Organism: Homo sapiens
Source: Harmonizome dataset GO Biological Process Annotations 2015
Set type: biological process

Genes (228):
CDC42, CPLANE2, ARFIP2, WDPCP, MKS1, RAPGEF2, TMEM67, LAMA5, SPATA13, SRGAP2, LPAR1, CFAP263, IFT88, MCIDAS, PARVB, INTU, SRGAP2C, FGD6, IFT25, IFT70B, SDCBP, BBS1, RAC3, ATP6V1D, RHOD,
ROCK1, WDR19, IFT57, PIP5K1A, RAB8A, CDH13, LPAR3, ABLIM1, DYNC2H1, CEP20, BBS9, MAP4K4, TSGA10, PPP1R9B, SEPTIN2, MTSS1, TTC8, CYFIP1, KIF27, IFT122, BBS5, TMEM216, BBOF1, TTLL1, CELSR2,
SCLT1, CTTN, CARMIL1, VAV2, EMP3, TTLL3, ATP6V0D1, P2RX7, BBIP1, HYDIN, ARHGEF7, NEURL1, ARL6, OFD1, RAPGEF6, DYNC2LI1, DZIP1, CCDC88A, RAP2A, GOLPH3, TMEM237, MKKS, ARHGEF6, EMP1, INPPL1,
NEFH, IFT74, OPHN1, IFT56, BBS2, FGD3, BBS10, TMEM231, ZMYND10, CCDC28B, SSX2IP, RDX, RAC2, PDGFB, FGD2, BBS4, CEP89, TTBK2, MYLK, CEP164, STK36, DNAAF1, DNAAF3, CEP126, ONECUT2,
PKHD1, CEP162, TMEM138, NEK1, FGD4, WDR35, RAC1, VCL, ABL2, RAB23, ONECUT1, DBNL, CD2AP, RAP1A, INPP5K, IFT70A, FGD1, KLF5, AIF1, RAB17, RAP1B, RAP2C, IFT81, ITGA6, NUP85,
C2CD3, FLNA, EZR, RAB8B, ARL13B, MYH10, FAM161A, RSPH9, DNM3, CEP41, CFAP74, UBE2B, IFT80, DNAAF11, STK26, WASF2, E2F4, RFX3, FXYD5, CFAP46, PLA2G3, VANGL2, RSPH1, TMEM107, RPGRIP1L,
RFX4, TPGS1, DZIP1L, KIT, OCRL, CILK1, ACTR2, FBF1, CELSR3, RP1, POC1B, CEP83, IQCB1, ITGB4, TCTN2, CAPG, ABLIM3, PDGFA, IFT20, AHI1, MTSS2, S1PR1, ABL1, IFT54, SNX10,
BAG4, RSPH4A, KIAA0586, NME5, KIF24, FGD5, CCL21, AK7, B9D2, IFT46, AJUBA, CCNO, PMP22, TNIK, CEP290, PXN, FUZ, MYO1A, BBS7, FNBP1L, SPAG16, RAP2B, JHY, EMP2, SPEF2,
PTPRO, NHERF1, TTYH1, FOXJ1, NCKAP1, PCM1, NCK1, RPGR, IFT172, RAB1A, WHAMM, TTLL5, DNAI2, NCK2, TMEM17, SH2B1, PCNT, IFT38, VAV3, WASF3, MINK1, CC2D2A, ACTN2, KIF3A, ARHGEF26,
IFT140, CEP250, B9D1

Gene set: cell projection assembly
Formation of a prolongation or process extending from a cell, e.g. a flagellum or axon. (Gene Ontology, GO_0030031)
Link: http://amigo.geneontology.org/amigo/term/GO:0030031
